PMC5737877-leu2017275x2.xlsx-Table S8-Supplementary Table 8 Genes Up-Regulated In EBV-negative HRS Cells And By PI3-K Signalling
Homo sapiens, Enrichr library Rummagene signatures

Study: PMC5737877
Set type: gene sets mined from supplementary tables of open-access papers
Resource: https://rummagene.com/

Labelled up (109):
ABCG2, APOL1, APOL2, ATF5, ATP1B1, BATF, BATF3, BCAT1, CA9, CALD1, CARS1, CCL17, CCL22, CD36, CDH4, CDKN1A, CEACAM3, CEACAM4, COL15A1, COL16A1, COL1A1, COL6A3, CXCL10, CXCL9, DDR2,
DHCR7, DLK1, DMRT1, DPYSL2, EIF2AK2, EIF3C, EIF3CL, EMP3, ENC1, F12, F5, FABP6, FCGR2A, FDXR, FGFR2, FUT7, GABBR1, GAD2, GATA3, GBP1, GBP2, GBP3, GNAS, HEPH, HK2,
HNRNPD, IFITM1, IFITM3, IL1R2, IL21R, INPP5D, IRAK1, KCNH2, KCNMB1, LAG3, LGALS2, LHX2, MAZ, MMP12, NASP, NME4, NOTCH4, OAS3, OR2H2, P4HA1, PIK3R2, PLAC1, PLP2, PRDM13, PSME2,
RGS14, RIDA, RPS6KA2, RXRA, SERPINA1, SLC11A1, SLC22A1, SLC38A1, SLC39A8, SLC6A4, SLC7A11, SOCS1, SORD, SPIB, SSX1, SSX2, SSX2B, SSX3, SSX4, SSX4B, SSX5, SSX6P, SSX7, SSX8P, SSX9P,
SULT1C2, TFR2, TNFRSF8, TNS1, TSPAN7, UPB1, WNT5A, YWHAH, ZBTB32
